cellular response to iron ion starvation
Candida dubliniensis CD36, Gene Ontology annotations

Any process that results in a change in state or activity of a cell (in terms of movement, secretion, enzyme production, gene expression, etc.) as a result of deprivation of iron ions.

Identifier: GO:0010106
Parent terms: is a cellular response to starvation; part of intracellular iron ion homeostasis
Aspect: biological process
Evidence codes: IEA electronic annotation

Genes annotated directly (3):
- AFT2 (Aft2p): acts upstream of or within, IEA
- CD36_12360 (uncharacterized protein): acts upstream of or within, IEA
- FRP1 (Frp1p): acts upstream of or within, IEA
